Organism: Rattus norvegicus
Source: Alliance of Genome Resources disease annotations
Evidence codes: IEA electronic annotation

Associated genes (1):
- Mertk (MER proto-oncogene, tyrosine kinase): implicated via orthology, IEA based on MERTK (Hsa)

Disease: retinitis pigmentosa 38
A retinitis pigmentosa that has material basis in mutation in the MERTK gene on chromosome 2q13.
Identifier: DOID:0110367
Synonyms: progressive retinal atrophy, MERTK-related; ROD-CONE DYSTROPHY, CHILDHOOD-ONSET; RP38
Parent terms: is a autosomal recessive disease; is a retinitis pigmentosa
